Gene list: Microtubule cytoskeleton regulation
Species: Homo sapiens
Database: Harmonizome dataset WikiPathways Pathways 2024
Link: https://www.wikipathways.org/pathways/WP2038.html
Set type: pathway
Association: protein-pathway associations from curated pathways
Measurement: association by literature curation

Genes (48):
LIMK1, MARK2, PHLDB2, TESK2, SPRED1, TPPP, CDC42, CFL2, GSK3B, ABL1, CLASP1, EPHB2, RAC1, AKT1, MAPRE1, DPYSL2, AURKB, PTEN, DVL1, WNT3A, NTRK3, PRKACA, STMN1, SRC, PTPRA,
TAOK1, PAK1, MARK1, NTRK2, APC, NTRK1, STAT3, KIF2C, MAP1B, CDK1, CAMK4, CLIP1, F2RL2, TIAM1, GNAQ, ROCK1, MAPKAPK2, PRKCA, TRIO, MAPT, PARD6A, RHO, DIAPH1
